# positive regulation of chromosome condensation

Organism: Canis lupus familiaris
Source: Gene Ontology annotations
Aspect: biological process
Evidence codes: IEA electronic annotation

Any process that activates or increases the frequency, rate or extent of chromosome condensation.

Genes annotated directly (3):
- NCAPD2 (non-SMC condensin I complex subunit D2): involved in, IEA
- SMC2 (structural maintenance of chromosomes 2): involved in, IEA
- NCAPG (non-SMC condensin I complex subunit G): involved in, IEA

Identifier: GO:1905821
Synonyms: positive regulation of eukaryotic chromosome condensation; positive regulation of nuclear chromosome condensation; up regulation of chromosome condensation; up regulation of eukaryotic chromosome condensation; up regulation of nuclear chromosome condensation; up-regulation of chromosome condensation
Parent terms: is a regulation of chromosome condensation; is a positive regulation of chromosome organization
Regulates: positively regulates chromosome condensation
